# PMC8857276-41598 2022 6830 MOESM3 ESM.xlsx-Down-regulated Genes-Symbol

Organism: Homo sapiens
Source: Enrichr library Rummagene signatures
Set type: gene sets mined from supplementary tables of open-access papers
Resource: https://rummagene.com/

Labelled down (290):
LCN8, ZHX2, SOX7, LRRC4B, LYRM4, HNF1B, SRRM3, HOXA6, SHISAL1, BIRC7, MDGA2, OR8D4, MEX3B, TRNP1, SPRING1, CEL, GLI3, ZNF536, RTN4R, GNPTAB, KIF26B, MARK4, SERPINE1, FRG2, SULT1C3,
IGF2BP1, LONRF1, FRG2B, PAX5, SMARCA4, FLRT3, DNALI1, ITPR1, GUCY1A1, LPAR5, FAM107A, TCFL5, FJX1, PCDH10, MIB1, CBX2, NOVA1, OR10G8, ZNF629, GJC1, WASF1, DSG2, WNT4, TRPM4, UBTD2,
SFXN2, PHETA1, SCN4A, PARP1, EYA4, UGT3A1, KCNK15, PIK3AP1, TTLL9, PIK3C3, UNC13A, CACNA1A, NRTN, FRG2C, SCARB1, PCDH8, FAM47B, SOX1, SOX11, CHAT, LRP2BP, ACTL6B, LIPT2, ASAP2, INSRR,
TAGLN3, VASH2, DKKL1, SDC2, NLGN2, CCDC106, OR10G7, KLF17, STARD13, CYP39A1, PATZ1, KLF15, LAMB1, CCT8L1P, HORMAD2, AK7, KCNK3, BCL9, GTF2IRD1, TRIM24, SMTNL2, NETO1, ERC1, TCF24, PIK3R3,
CERS1, VGLL4, TLCD5, RUNX1, HOXA3, IRX5, FHAD1, RGS12, PHLDB3, SVOPL, FZD2, FARP1, KCNN1, HDDC2, TAFA4, DNAAF9, UNC13B, IGDCC3, FGFR4, OR10S1, GAMT, TNFRSF13C, BCL11A, DHRS2, PHLPP1,
FBXW10, TCF12, CREB3L3, FOXL1, TRIM9, XIRP1, RTL9, ATP6V1C2, ATP6V0A4, NTHL1, PRKCG, LMTK3, CFAP251, YEATS2, NKAIN1, FZD8, AJAP1, ALX4, IRX3, HMGA1, ISM2, SHH, PCDHB12, OR10G4, DNM1,
CCDC62, CHST10, MEF2C, ANGPTL6, PURG, ZNRF1, PKD2, CAPN9, BCL7A, KRT28, SYT3, SPTAN1, SULT1C4, NEXN, DSC3, FADS3, PLAG1, ZFTA, PCDHB11, FAAH, ZBTB42, LUZP1, TMEM225, SNX25, CACNB2,
NT5DC2, TAPT1, UBQLN3, THSD1, IGFBP6, EPO, ARHGAP29, CPXM1, CCNJL, CELSR2, MYOCD, RAD52, ULBP2, TFPI, ZNF423, FADS2, SRSF12, DIRAS1, DOK4, DRD5, KIF7, CCNB1IP1, MEX3A, UGT3A2, PCSK4,
ARL9, TMEM201, PROCR, ZNF121, ACBD7, AP1M2, PABPC4L, TRAK1, CIB4, C1QTNF9B, DPF1, CDCA7, PIK3C2G, NKAIN4, EXTL1, AEBP1, SLC35F2, ADAMTS7, PLK5, CCT8L2, HOXA1, OR4D5, SRGAP3, ASPHD2, OR10G9,
SLC30A3, AP1B1, ULBP1, BTNL9, RCOR2, TCF23, FBXW10B, FAM47A, DUSP15, LRRC56, ABHD3, GDF11, SLC32A1, TGFB2, GFAP, ERGIC1, TMEM196, PIK3C2B, HHEX, STMN1, LRP8, PTPRG, LRRC3B, PACSIN3, NPHP4,
BNIP5, HOXA5, CCDC8, INKA1, E2F6, DNMBP, HOXC4, HOMER1, PRODH2, INSR, GREB1, PRRG1, MMP15, GTF3C5, NEURL1B, FAM47DP, PPFIA3, MXRA7, ACSM4, RERGL, FAM47C, RTN4RL2, GPR142, POU3F2, ANK2,
FCHSD2, RPP40, ULBP3, PRTG, TMPRSS11F, HEY2, CLIP2, HAP1, TYRO3, KASH5, C1QTNF9, AADACL4, RND1, KCTD1, KIAA1549

Study: PMC8857276
